Gene list: BTN1A1
Species: Homo sapiens
Database: Harmonizome dataset Pathway Commons Protein-Protein Interactions
Description: butyrophilin, subfamily 1, member A1. Butyrophilin is the major protein associated with fat droplets in the milk. It is a member of the immunoglobulin superfamily. It may have a cell surface receptor function. The human butyrophilin gene is localized in the major histocompatibility complex (MHC) class I region of 6p and may have arisen relatively recently in evolution by the shuffling of exons between 2 ancestral gene families [provided by RefSeq, Jul 2008] (NCBI Entrez Gene Database, 696)
Link: http://www.ncbi.nlm.nih.gov/gene/696
Set type: interacting protein
Association: protein-protein associations from low-throughput or high-throughput protein-protein interaction data
Measurement: association by data aggregation

Genes (24):
- ANKRD28 (ankyrin repeat domain 28)
- ANKRD44 (ankyrin repeat domain 44)
- ANKRD52 (ankyrin repeat domain 52)
- BICD1 (BICD cargo adaptor 1)
- BICD2 (BICD cargo adaptor 2)
- BORA (BORA aurora kinase A activator)
- CEP97 (centrosomal protein 97)
- DCTPP1 (dCTP pyrophosphatase 1)
- FABP3 (fatty acid binding protein 3)
- GTF3C3 (general transcription factor IIIC subunit 3)
- LPL (lipoprotein lipase)
- OSBPL6 (oxysterol binding protein like 6)
- PLIN2 (perilipin 2)
- PLK1 (polo like kinase 1)
- PPP6R2 (protein phosphatase 6 regulatory subunit 2)
- PTHLH (parathyroid hormone like hormone)
- RGPD4 (RANBP2 like and GRIP domain containing 4)
- SLX4IP (SLX4 interacting protein)
- SPAG9 (sperm associated antigen 9)
- SRPX (sushi repeat containing protein X-linked)
- TMF1 (TATA element modulatory factor 1)
- TRIM68 (tripartite motif containing 68)
- WDCP (WD repeat and coiled coil containing)
- XDH (xanthine dehydrogenase)
